Organism: Homo sapiens
Source: ChEA3 tissue library, lung
Content: genes co-expressed with the factor in samples of this tissue

Co-expressed genes (300):
RASA2, PTPRC, RAPGEF6, STK17B, PARP8, ITGA4, STK4, PTPN4, ARAP2, THEMIS, CD3E, CBLB, PTPN22, RESF1, PYHIN1, CLEC2D, CD2, LCK, SP4, CENPC, STAT4, CD8A, GPR171, CD96, RP11-75L1.2,
TRAC, ARHGAP15, HERPUD2, SCML4, CAMK4, APBB1IP, ANKRD44, EMB, CORO1A, AC013264.1, ATF7IP, KLRC4-KLRK1, SEPTIN1, CD3G, PTPN7, RASAL3, BCL11B, SH2D1A, GPR174, PSTPIP1, SKAP1, ZAP70, CEP85L, CRLF3, CD8B,
SLA, IKZF1, SP140, CD69, TOMM20P2, KLRK1, NFATC2, TRBC2, FCMR, RAC2, KLRC4, ABCD2, KLHL28, GVINP1, CYFIP2, SELPLG, PVRIG, IKZF3, TBC1D10C, TRGC2, CCL4, SAMD3, GZMH, KLRG1, FAM120B,
AOAH, TRAF3IP3, SASH3, PTPRCAP, CXCR4, TRAT1, PRDM1, PRKCQ, WAPL, TRBC1, JAKMIP1, CXCR3, APOBEC3G, NKG7, DEF6, MAP4K1, EVI2A, UBASH3A, KLF12, JAK3, ANKRD12, PPP2R5C, IPCEF1, ARHGAP9, DENND1C,
DENND1B, SLAMF7, SIT1, KMT2E, IL10RA, ARHGAP25, GZMM, DCAF1, DENND2D, ITGB7, GNG2, TIGIT, P2RY10, ADGRG5, EOMES, RP11-16E23.4, TAPBP, RHOH, INPP5D, GAB3, ARHGAP30, ACAP1, LIME1, TNFSF8, CXCR6,
CDC14A, TANK, ARHGEF3, RLF, RGS1, OXNAD1, CD5, LSP1, SH2D2A, PTGER4, HCLS1, GIMAP7, CD53, CCR5, PRKCH, FCRL6, ARRDC5, GIMAP4, RORA, LNPEP, PDCD1, CD3D, LCP1, RCSD1, FASLG,
GZMK, GZMA, TAGAP, ABI3, ITGAL, TMEM229B, BORCS5, RBL2, ZNF292, PRKACB, ZNF644, EXOC2, CRTAM, TUT7, ZNF831, PRF1, CDC42SE2, CNTRL, LY9, RASSF5, SMCHD1, MCOLN2, PIK3IP1, NELL2, RASSF1,
RASGRP1, LEPROTL1, CCSER2, GIMAP1-GIMAP5, APOBEC3H, NLRC3, HNRNPLL, SYNRG, ZNF683, NLRC5, ITK, CTD-2017C7.3, ITSN2, IL27RA, LYST, CCNH, GABPB1, MYO1G, IL2RB, GZMB, HCST, IFITM1, CD84, MORC3, ITGAE,
FOXN2, MGAT4A, RNF19A, CDC73, CYP4F22, IL2RG, TRAV17, KDM4C, CD48, SARAF, APOBEC3C, AL078584.1, SNX20, SOCS1, IL16, PATL2, SPATA13, DOCK10, IFNG, GBP5, TRBV7-9, ARHGAP45, CTC-432M15.3, CWF19L2, LATS1,
MATK, CD27, PTGER2, LAG3, CD200R1, BTG1, FGD3, PTGDR, PPP3CC, CALHM2, ARID4B, RP11-705C15.2, CD247, KCNA3, CD37, PDCD4, AGAP2, GIT2, ITGB2, CYTH4, LIMD2, EVI2B, ZNF407, ARPC2, ITM2A,
FYN, DUSP2, ATXN7, IL21R, TRAV12-2, C16orf54, SLF1, KDM5A, AC107982.4, FYB1, RP11-271C24.3, ICOS, CTSW, ARHGEF6, IL32, ELF1, GPR22, FCRL3, SIRPG, SETX, CYTIP, MIER1, NCR3, ICAM3, ABHD3,
LAX1, HENMT1, LTB, PDE4B, RP4-583P15.14, AL513412.1, PIM1, TMEM131L, PPP1R12A, TBX21, ANKRD36B, CLECL1, ZNF708, DOCK8, SCAPER, TRAV21, FGFR1OP2, C21orf91, TTC24, PAXX, WNT1, PDE3B, FNDC9, ABHD13, TTC13

Transcription factor: ZNF800 (zinc finger protein 800)
